# t99-vena-cava_female_8w

Organism: Rattus norvegicus (genes given as human orthologs)
Source: Harmonizome dataset MoTrPAC Rat Endurance Exercise Training
Set type: tissue sample
Association: gene-tissue sample association by differential expression of gene across tissue samples
Measurement: gene expression by RNA-seq

rat tissue sample identified by [tissue]_[sex]_[age in weeks] (Molecular Transducers of Physical Activity Consortium)

Low expression (3):
- SFTPD (surfactant protein D)
- NKX2-1 (NK2 homeobox 1)
- SMARCB1 (SWI/SNF related BAF chromatin remodeling complex subunit B1)
